Disease: Lymphoma, Large B-Cell, Diffuse
Species: Homo sapiens
Database: Comparative Toxicogenomics Database
Identifier: MESH:D016403

Marker or mechanism genes (40):
- ABCB1 (ATP binding cassette subfamily B member 1): PMID 21325069
- ABCG2 (ATP binding cassette subfamily G member 2 (JR blood group)): PMID 21625222
- ALK (ALK receptor tyrosine kinase): PMID 22474449
- B2M (beta-2-microglobulin): PMID 7688627
- BCAS2 (BCAS2 pre-mRNA processing factor): PMID 27356265
- BCL2 (BCL2 apoptosis regulator): PMID 16081686
- CARD11 (caspase recruitment domain family member 11): PMID 25049379, 26192916
- CAT (catalase): PMID 16081686
- CCDC86 (coiled-coil domain containing 86): PMID 23828858
- CD79A (CD79a molecule): PMID 25049379
- CD79B (CD79b molecule): PMID 21173233
- CDK1 (cyclin dependent kinase 1): PMID 19223503
- CDKN2A (cyclin dependent kinase inhibitor 2A): PMID 21325069
- CLTC (clathrin heavy chain): PMID 22474449
- EZH2 (enhancer of zeste 2 polycomb repressive complex 2 subunit): PMID 20081860
- FAS (Fas cell surface death receptor): PMID 26192916
- GLI1 (GLI family zinc finger 1): PMID 21625222
- IMMP2L (inner mitochondrial membrane peptidase subunit 2): PMID 27356265
- KMT2D (lysine methyltransferase 2D): PMID 21804550
- MALT1 (MALT1 paracaspase): PMID 21173233
- MYC (MYC proto-oncogene, bHLH transcription factor): PMID 27356265
- MYD88 (MYD88 innate immune signal transduction adaptor): PMID 25049379
- NECTIN2 (nectin cell adhesion molecule 2): PMID 27356265
- NOM1 (nucleolar protein with MIF4G domain 1): PMID 22474449
- PDPK1 (3-phosphoinositide dependent protein kinase 1): PMID 21173233
- PIK3CA (phosphatidylinositol-4,5-bisphosphate 3-kinase catalytic subunit alpha): PMID 21173233
- PIK3CB (phosphatidylinositol-4,5-bisphosphate 3-kinase catalytic subunit beta): PMID 21173233
- PIK3CD (phosphatidylinositol-4,5-bisphosphate 3-kinase catalytic subunit delta): PMID 21173233
- PIK3CG (phosphatidylinositol-4,5-bisphosphate 3-kinase catalytic subunit gamma): PMID 21173233
- PRDX3 (peroxiredoxin 3): PMID 16081686
- PRDX4 (peroxiredoxin 4): PMID 16081686
- PRMT5 (protein arginine methyltransferase 5): PMID 31123343
- RANGAP1 (Ran GTPase activating protein 1): PMID 27150054
- RPS6KB1 (ribosomal protein S6 kinase B1): PMID 19223503
- SEC31A (SEC31 homolog A, COPII component): PMID 22474449
- SKP2 (S-phase kinase associated protein 2): PMID 18850583
- SOD2 (superoxide dismutase 2): PMID 16081686
- SOD3 (superoxide dismutase 3): PMID 16081686
- SYK (spleen associated tyrosine kinase): PMID 33782605
- TXNIP (thioredoxin interacting protein): PMID 16081686
